Organism: Mus musculus
Source: Gene Ontology annotations
Aspect: molecular function
Evidence codes: IBA biological aspect of ancestor; IDA direct assay; IPI physical interaction

Genes annotated directly (5):
- Cntfr (ciliary neurotrophic factor receptor): enables, IBA
- Il11ra1 (interleukin 11 receptor subunit alpha 1): enables, IPI with Il11 (has input Il11) PMID:7957045; IBA
- Il11ra2 (interleukin 11 receptor subunit alpha 2): enables, IBA
- Il6ra (interleukin 6 receptor, alpha): enables, IBA
- Il6st (interleukin 6 signal transducer): contributes to, IDA PMID:7957045

GO term: interleukin-11 binding
Binding to interleukin-11.
Identifier: GO:0019970
Synonyms: IL-11 binding
Parent terms: is a growth factor binding; is a cytokine binding
